Organism: Mus musculus
Source: singleCellBase
Tissue: Heart

Markers, PMID 31201182 (1):
- Rtn1 (reticulon 1)

Cell type: Mes, Heart
Papers: A cellular atlas of Pitx2- dependent cardiac development
